Organism: Homo sapiens
Source: DisGeNET, all sources
Class: Neoplastic Process

Score below 0.1, mostly text-mined (13):
- TGFBI (transforming growth factor beta induced)
- AKT1 (AKT serine/threonine kinase 1)
- GYPA (glycophorin A (MNS blood group))
- GYPB (glycophorin B (MNS blood group))
- GYPE (glycophorin E (MNS blood group))
- PIK3CA (phosphatidylinositol-4,5-bisphosphate 3-kinase catalytic subunit alpha)
- PIK3CB (phosphatidylinositol-4,5-bisphosphate 3-kinase catalytic subunit beta)
- PIK3CD (phosphatidylinositol-4,5-bisphosphate 3-kinase catalytic subunit delta)
- PIK3CG (phosphatidylinositol-4,5-bisphosphate 3-kinase catalytic subunit gamma)
- TGFB1 (transforming growth factor beta 1)
- TP53 (tumor protein p53)
- MIR143 (microRNA 143)
- MIR200C (microRNA 200c)

Disease: Carcinogenesis, Radiation
UMLS: C0920372
